GO term: oxidoreductase activity, acting on single donors with incorporation of molecular oxygen
Species: Macaca mulatta
Database: Gene Ontology annotations
Description: Catalysis of an oxidation-reduction (redox) reaction in which hydrogen or electrons are transferred from one donor, and molecular oxygen is incorporated into a donor.
Identifier: GO:0016701
Parent terms: is a oxidoreductase activity
Child terms with annotated genes: oxidoreductase activity, acting on single donors with incorporation of molecular oxygen, incorporation of two atoms of oxygen (23); inositol oxygenase activity (1)
Aspect: molecular function
Evidence codes: IEA electronic annotation

Genes annotated directly (2):
- HPD (4-hydroxyphenylpyruvate dioxygenase): enables, IEA
- HPDL (4-hydroxyphenylpyruvate dioxygenase like): enables, IEA

Further genes annotated to more specific terms (22):
HGD ALOX12 ALOXE3 PTGS1 ALOX12B PTGS2 BCO1 ETHE1 TDO2 MIOX IDO2 IDO1 ALOX5 BCO2 CDO1 LOC713683 RPE65 ADI1 ALOX15 ADO PIR HAAO
